GO term: positive regulation of natural killer cell mediated immunity
Species: Bos taurus
Database: Gene Ontology annotations
Description: Any process that activates or increases the frequency, rate, or extent of natural killer cell mediated immunity.
Identifier: GO:0002717
Synonyms: positive regulation of NK cell mediated immunity; up regulation of natural killer cell mediated immunity; up-regulation of natural killer cell mediated immunity; upregulation of natural killer cell mediated immunity
Parent terms: is a positive regulation of lymphocyte mediated immunity; is a regulation of natural killer cell mediated immunity; is a positive regulation of innate immune response
Regulates: positively regulates natural killer cell mediated immunity
Child terms with annotated genes: positive regulation of natural killer cell cytokine production (2); positive regulation of natural killer cell mediated immune response to tumor cell (3); positive regulation of natural killer cell mediated cytotoxicity (14)
Aspect: biological process
Evidence codes: IBA biological aspect of ancestor; ISS sequence or structural similarity

Genes annotated directly (1):
- RASGRP4 (RAS guanyl releasing protein 4): involved in, ISS; IBA

Further genes annotated to more specific terms (15):
- AP1G1 (adaptor related protein complex 1 subunit gamma 1)
- CD226 (CD226 molecule)
- CLNK (cytokine dependent hematopoietic cell linker)
- IL12B (interleukin 12B)
- IL21 (interleukin 21)
- KLRC1 (killer cell lectin-like receptor subfamily C, member 1)
- KLRD1 (killer cell lectin-like receptor subfamily D, member 1)
- KLRK1 (killer cell lectin like receptor K1)
- LAMP1 (lysosomal associated membrane protein 1)
- LOC100848575 (killer cell lectin-like receptor subfamily E member 1)
- LOC101905403 (killer cell lectin-like receptor subfamily I member 1)
- LOC513869 (NKG2-A/NKG2-B type II integral membrane protein)
- NECTIN2 (nectin cell adhesion molecule 2)
- NKG2C (NKG2C protein)
- RASGRP1 (RAS guanyl releasing protein 1)
